Organism: Escherichia coli K-12
Source: Gene Ontology annotations
Aspect: biological process
Evidence codes: IDA direct assay

Genes annotated directly (3):
- dnaE (DNA polymerase III subunit alpha): involved in, IDA PMID:8702818
- dnaQ (DNA polymerase III subunit epsilon): involved in, IDA PMID:8702818
- holE (DNA polymerase III subunit theta): involved in, IDA PMID:8702818

Complexes and other annotated entities (1):
- DNA polymerase III core complex: involved in, IDA PMID:8702818

GO term: leading strand elongation
The process in which an existing DNA strand is extended continuously in a 5' to 3' direction by activities including the addition of nucleotides to the 3' end of the strand, complementary to an existing template, as part of DNA replication. Leading strand elongation proceeds in the same direction as the replication fork.
Identifier: GO:0006272
Parent terms: is a DNA strand elongation involved in DNA replication
